# altered citric acid cycle pathway

Organism: Homo sapiens
Source: Rat Genome Database Pathway Ontology annotations
Evidence codes: TAS traceable author statement

Defects in components of the citrate cycle have been shown to relate to several types of cancer. For instance, mutations in fumarate hydratase are associated with renal cancer, in succinate dehydrogenase in renal as well as paragangliomas and pheochromocytomas. Mutations in isocitrate dehydrogenase have also been implicated in several types of cancer. Defects in this central metabolic network result in unwanted activation of hypoxia inducible factor whose target genes are involved in angiogenesis, erythropoiesis, glycolysis, among others.

Genes annotated directly (3):
- FH (fumarate hydratase): TAS PMID:17211469
- SDHB (succinate dehydrogenase complex iron sulfur subunit B): TAS PMID:21771581
- SDHD (succinate dehydrogenase complex subunit D): TAS PMID:21771581

Identifier: PW:0001119
Parent terms: is a citric acid cycle pathway; is a altered energy homeostasis pathway; is a altered energy metabolic pathway
